Transcription factor: PCGF1 (polycomb group ring finger 1)
Species: Homo sapiens
Database: TransmiR v3, ChIP-seq

Level 1: binding at a predicted promoter (212):
hsa-mir-1294, hsa-mir-12135, hsa-mir-6838, hsa-mir-4514, hsa-mir-375, hsa-mir-6129, hsa-mir-548k, hsa-mir-502, hsa-mir-921, hsa-mir-135b, hsa-mir-6760, hsa-mir-7846, hsa-mir-3921, hsa-mir-3178, hsa-mir-660, hsa-mir-3650, hsa-mir-10396a, hsa-mir-532, hsa-mir-12116, hsa-mir-613, hsa-mir-6724-2, hsa-mir-1289-1, hsa-mir-760, hsa-mir-7973-2, hsa-mir-3132,
hsa-mir-10525, hsa-mir-6073, hsa-mir-625, hsa-mir-6763, hsa-mir-1234, hsa-mir-769, hsa-mir-4688, hsa-mir-550a-2, hsa-mir-449b, hsa-mir-618, hsa-mir-2682, hsa-mir-4636, hsa-mir-204, hsa-mir-500a, hsa-mir-301b, hsa-mir-4274, hsa-mir-6089-1, hsa-mir-8065, hsa-mir-137, hsa-mir-5094, hsa-mir-449a, hsa-mir-5009, hsa-mir-4794, hsa-mir-548v, hsa-mir-1470,
hsa-mir-4801, hsa-mir-3908, hsa-mir-3914-2, hsa-mir-9851, hsa-mir-595, hsa-mir-153-2, hsa-mir-4729, hsa-mir-943, hsa-mir-6835, hsa-mir-4505, hsa-mir-6757, hsa-mir-219b, hsa-mir-4785, hsa-mir-362, hsa-mir-922, hsa-mir-6813, hsa-mir-6805, hsa-mir-12133, hsa-mir-1302-3, hsa-mir-1301, hsa-mir-1913, hsa-mir-3180-2, hsa-mir-486-1, hsa-mir-4488, hsa-mir-5787,
hsa-mir-10a, hsa-mir-26a-1, hsa-mir-4798, hsa-mir-4446, hsa-mir-130b, hsa-mir-1284, hsa-mir-6891, hsa-mir-583, hsa-mir-4644, hsa-mir-3652, hsa-mir-6859-2, hsa-mir-4486, hsa-mir-9-3, hsa-mir-4783, hsa-mir-7156, hsa-mir-10392, hsa-mir-4800, hsa-mir-4323, hsa-mir-501, hsa-mir-1286, hsa-mir-6842, hsa-mir-9983, hsa-mir-8057, hsa-mir-5572, hsa-let-7b,
hsa-mir-124-3, hsa-mir-3166, hsa-mir-1273h, hsa-mir-4497, hsa-mir-3619, hsa-mir-4738, hsa-mir-188, hsa-mir-3648-1, hsa-mir-548ak, hsa-mir-3926-1, hsa-mir-3135a, hsa-mir-1302-2, hsa-mir-4304, hsa-mir-4520-1, hsa-mir-548n, hsa-mir-378a, hsa-mir-4681, hsa-mir-1976, hsa-mir-3671, hsa-mir-4797, hsa-mir-615, hsa-mir-1249, hsa-mir-378i, hsa-mir-3975, hsa-mir-455,
hsa-mir-4317, hsa-mir-3661, hsa-mir-483, hsa-mir-6782, hsa-mir-7157, hsa-mir-6788, hsa-mir-320b-1, hsa-mir-4501, hsa-mir-196b, hsa-mir-659, hsa-mir-5002, hsa-mir-3648-2, hsa-mir-6724-1, hsa-mir-3664, hsa-mir-6765, hsa-mir-6090, hsa-mir-449c, hsa-mir-582, hsa-mir-1289-2, hsa-mir-4519, hsa-mir-617, hsa-mir-1302-10, hsa-let-7a-3, hsa-mir-1305, hsa-mir-4653,
hsa-mir-3182, hsa-mir-548h-3, hsa-mir-6083, hsa-mir-185, hsa-mir-6759, hsa-mir-4671, hsa-mir-4322, hsa-mir-658, hsa-mir-605, hsa-mir-7705, hsa-mir-10393, hsa-mir-500b, hsa-mir-3194, hsa-mir-203b, hsa-mir-1302-9, hsa-mir-9-1, hsa-mir-5707, hsa-mir-9986, hsa-mir-3126, hsa-mir-3085, hsa-mir-663a, hsa-mir-10401, hsa-mir-1199, hsa-mir-181d, hsa-mir-12127,
hsa-mir-4804, hsa-mir-8485, hsa-mir-6833, hsa-mir-6724-3, hsa-mir-4470, hsa-mir-6511a-2, hsa-mir-497, hsa-mir-4669, hsa-mir-1296, hsa-mir-6829, hsa-mir-548ac, hsa-mir-6783, hsa-mir-383, hsa-mir-4487, hsa-mir-181c, hsa-mir-10398, hsa-mir-195, hsa-mir-5688, hsa-mir-6810, hsa-mir-3649, hsa-mir-6770-2, hsa-mir-4692, hsa-mir-8077, hsa-mir-149, hsa-mir-8058,
hsa-mir-101-1, hsa-mir-5682, hsa-mir-548w, hsa-mir-591, hsa-mir-4763, hsa-mir-606, hsa-mir-5191, hsa-mir-5680, hsa-mir-6769a, hsa-mir-4666a, hsa-mir-9899, hsa-mir-4684

Level 2: binding at a promoter supported by high-throughput data (234):
hsa-mir-30a, hsa-mir-203a, hsa-mir-4485, hsa-mir-1910, hsa-mir-7161, hsa-mir-548j, hsa-mir-3907, hsa-mir-1253, hsa-mir-488, hsa-mir-3183, hsa-mir-187, hsa-mir-3692, hsa-mir-95, hsa-mir-6843, hsa-mir-4687, hsa-mir-4526, hsa-mir-634, hsa-mir-6775, hsa-mir-6822, hsa-mir-7152, hsa-mir-139, hsa-mir-196a-1, hsa-mir-3605, hsa-mir-6772, hsa-mir-7641-2,
hsa-mir-4696, hsa-mir-326, hsa-mir-7110, hsa-mir-3939, hsa-mir-4724, hsa-mir-1231, hsa-mir-3198-1, hsa-mir-641, hsa-mir-491, hsa-mir-3161, hsa-mir-585, hsa-mir-4632, hsa-mir-551b, hsa-mir-5586, hsa-mir-575, hsa-mir-6509, hsa-mir-621, hsa-mir-1273g, hsa-mir-152, hsa-mir-3943, hsa-mir-4439, hsa-mir-4480, hsa-mir-8073, hsa-mir-4799, hsa-mir-27b,
hsa-mir-1182, hsa-mir-23b, hsa-mir-193b, hsa-mir-4634, hsa-mir-4503, hsa-mir-6859-3, hsa-mir-6860, hsa-mir-887, hsa-mir-6864, hsa-mir-4775, hsa-mir-5581, hsa-mir-320a, hsa-mir-4720, hsa-mir-5003, hsa-mir-6776, hsa-mir-3150a, hsa-mir-577, hsa-mir-32, hsa-mir-5096, hsa-mir-4723, hsa-mir-6806, hsa-mir-940, hsa-mir-3973, hsa-mir-7150, hsa-mir-5699,
hsa-mir-489, hsa-mir-548al, hsa-mir-4308, hsa-mir-4499, hsa-mir-581, hsa-mir-551a, hsa-mir-6811, hsa-mir-548d-1, hsa-mir-6732, hsa-mir-3176, hsa-mir-4633, hsa-mir-1290, hsa-mir-4525, hsa-mir-1200, hsa-mir-7843, hsa-mir-8064, hsa-mir-548h-1, hsa-mir-4635, hsa-mir-103a-1, hsa-mir-5008, hsa-mir-5587, hsa-mir-4459, hsa-mir-1224, hsa-mir-4741, hsa-mir-4639,
hsa-mir-1302-4, hsa-mir-1262, hsa-mir-744, hsa-mir-4654, hsa-mir-6081, hsa-mir-4257, hsa-mir-4651, hsa-mir-559, hsa-mir-3170, hsa-mir-3612, hsa-mir-3139, hsa-mir-548s, hsa-mir-620, hsa-mir-5095, hsa-mir-601, hsa-mir-6761, hsa-mir-6859-1, hsa-mir-4744, hsa-mir-6746, hsa-mir-6513, hsa-mir-653, hsa-mir-6865, hsa-mir-3614, hsa-mir-5006, hsa-mir-7704,
hsa-mir-218-2, hsa-mir-6784, hsa-mir-4649, hsa-mir-548as, hsa-mir-2116, hsa-mir-4672, hsa-mir-4285, hsa-mir-4315-1, hsa-mir-566, hsa-mir-3615, hsa-mir-6888, hsa-mir-107, hsa-mir-6845, hsa-mir-6866, hsa-mir-632, hsa-mir-378g, hsa-mir-6892, hsa-mir-550a-3, hsa-mir-2276, hsa-mir-198, hsa-mir-578, hsa-mir-614, hsa-mir-6867, hsa-mir-219a-2, hsa-mir-6736,
hsa-mir-5194, hsa-mir-153-1, hsa-mir-4781, hsa-mir-3936, hsa-mir-4641, hsa-mir-3155a, hsa-mir-3922, hsa-mir-155, hsa-mir-635, hsa-mir-609, hsa-mir-6889, hsa-mir-7844, hsa-mir-3616, hsa-mir-1292, hsa-mir-1267, hsa-mir-24-1, hsa-mir-345, hsa-mir-4747, hsa-mir-608, hsa-mir-6827, hsa-mir-556, hsa-mir-1914, hsa-mir-5190, hsa-mir-1302-11, hsa-mir-939,
hsa-mir-6721, hsa-mir-4428, hsa-mir-5001, hsa-mir-4281, hsa-mir-4695, hsa-mir-7706, hsa-mir-4753, hsa-mir-3621, hsa-mir-6824, hsa-mir-1233-1, hsa-mir-5092, hsa-mir-3151, hsa-mir-6767, hsa-mir-7855, hsa-mir-5691, hsa-mir-647, hsa-mir-574, hsa-mir-6165, hsa-mir-1233-2, hsa-mir-29b-2, hsa-mir-6084, hsa-mir-4517, hsa-mir-4451, hsa-mir-1273f, hsa-mir-30c-2,
hsa-mir-762, hsa-mir-6819, hsa-mir-648, hsa-mir-4787, hsa-mir-4668, hsa-mir-1273d, hsa-mir-3677, hsa-mir-3929, hsa-mir-365a, hsa-mir-3200, hsa-mir-603, hsa-mir-5687, hsa-mir-29c, hsa-mir-3121, hsa-mir-3938, hsa-mir-3680-2, hsa-mir-6502, hsa-mir-6762, hsa-mir-6830, hsa-mir-3920, hsa-mir-6881, hsa-mir-1266, hsa-mir-6849, hsa-mir-6848, hsa-mir-1276,
hsa-mir-31, hsa-mir-6717, hsa-mir-4722, hsa-mir-8085, hsa-mir-5690, hsa-mir-6124, hsa-mir-340, hsa-mir-6735, hsa-mir-6740
